Gene set: Abnormalities, Drug-Induced (part 2 of 3)
Species: Homo sapiens
Database: Harmonizome dataset CTD Gene-Disease Associations
Link: http://ctdbase.org/detail.go?type=disease&acc=MESH:D000014
Set type: disease
Association: gene-disease associations by manual literature curation
Measurement: association by literature curation

Genes, continued:
NTS, VPS28, USP11, FCHO2, CD53, RABGGTA, DHX9, DAZL, CTNNBIP1, HS3ST3A1, MRPS27, TYRO3, SMAGP, PRKAR1A, AGPAT3, RARRES2, DIO2, GMFB, WASF1, CCT7, CHGA, NUDT1, HMGCL, ADAMTS5, GSPT1,
PRKCI, RRBP1, DLK1, LAMA2, GABBR1, TRADD, DEPP1, ISG20, PAICS, NOTCH1, SULT1E1, FADS1, PCK2, TSPAN13, PLCD4, ITM2C, LHFPL2, FIS1, OTUD7B, TTLL12, BAG6, TRPM8, NXN, AXIN1, BIRC6,
KMT2C, NOD1, PPP1R9A, TANC1, KIFAP3, ROCK1, SDF2L1, CLIC4, TFDP1, POLB, HADHB, ADRA2C, FUBP1, GNA12, SGK2, SLC38A4, MID1IP1, ARRDC2, TYRP1, CACNA1D, DUSP14, LMAN1, SLC26A2, ALDH4A1, RPS10,
NSF, SUCLG2, PTTG1, NCOA3, SULF2, FABP2, SLC6A9, HSD17B2, CCK, JPT1, PSMB7, EHMT2, C1QBP, PLAA, DACT1, TFAP2C, KRT15, PRKAB1, SPRY4, LIMA1, DDT, TRIM16, NPPC, MSX2, FKBP14,
MAP1A, UBA5, GNS, FBXL20, SNCB, AP2B1, NRIP3, PNPO, DCAF8, LARGE1, GPR19, SLC13A5, POU3F1, PLOD1, SLC30A10, DDX39B, SYTL2, SPINT1, NELFE, ECHDC1, EFNA5, PEX3, B4GALT6, C1QTNF4, MRPL40,
AKAP11, SIX3, XRN1, TAF10, SEMA4F, BNC1, GSTM5, RSAD2, IL4R, ELN, TSC2, ADH4, PTGER2, MTTP, PPARGC1B, PTPRC, BDKRB1, SLC22A8, ATP7B, IL11, SKP2, RIF1, TMEM37, GRINA, CNTF,
ATP5F1E, FZD4, HACL1, TCF3, KLKB1, OXCT1, TJP2, CCT6A, CACNA1A, NPR1, SRSF3, PCOLCE, COX7C, CGREF1, BLNK, SEPHS2, ASAH1, TGM1, GRIN2C, BACE1, TALDO1, GNAI1, AVPR1A, HAVCR1, HESX1,
SLC39A11, PLEKHJ1, TYW5, GCNT1, GBX2, PSMD13, GDPD5, HERC5, DDHD1, TMEM45B, UCHL5, DCAF11, NDUFB6, LONRF3, ISOC1, PDE9A, ARF3, HNF1B, TEP1, PRRC2C, GSTZ1, SCD5, HTATIP2, BMAL1, COL5A1,
SLC8A1, IL33, MAP2K4, NFIX, NR1D1, THBD, MMD, SCPEP1, SULT1C2, DPYSL4, SLC5A6, NCAPD2, IQGAP2, PPP2R2B, NR1H4, PCDH10, CCDC25, UBE2Q1, SINHCAF, PCDH8, SLC30A9, RTN2, MAZ, ADPRS, SIGMAR1,
PTH, PAH, PNP, FMO3, SELE, MEIS1, DAPK2, BMP2K, SLC43A1, GFI1, PEX19, SUV39H1, SCARA5, APOBEC1, NAIP, PPM1G, KAT6B, PRIM2, CBX5, ATAD2, CLIC1, PRF1, RAPGEF4, TNS3, PPBP,
TRAP1, RAD23A, ARF1, HSDL2, RPS7, MYO5A, P4HB, KLF10, SEC61A1, SERPINB9, GNE, RPS27, NR2F6, COL8A1, PSMC6, NF1, MVK, FCGR2A, GLI1, RPS2, BAZ1A, TXN2, THY1, ARRDC3, GLUD1,
SLC22A3, UBE2J1, KLK6, SERPINA5, EWSR1, CYP2C18, ONECUT1, CD37, RBM33, LGALS4, NAA15, SLC39A7, COBL, PCOLCE2, PLEKHO1, PTPRS, TBL1X, PLEKHA5, IDS, ST3GAL4, SYT12, COL13A1, DPPA4, EPB41L1, LRRC1,
SNCAIP, MIR15B, ESRP1, GNPAT, NCAM2, PPP1R7, SENP5, SNX3, EFNA2, LMO3, G3BP2, COL4A4, ESRP2, PPP1R16B, TMEM119, CWC27, ZIC2, LRP1, GPD2, FGF9, CENPE, ALDH3A1, CCL19, NASP, ABHD4,
FADS3, GPRC5A, TSC1, CBL, ADH5, EPS8, PTPRK, PRKCG, TNNC1, CADM1, STAT4, SELP, TENM1, AKR1C2, CHSY3, SSH3, RSPO2, UNK, ITGB3, HSD17B1, AKR1B10, RPS6, POLE2, HMGA1, PPAN,
GRIA4, RNASET2, ERCC3, SLC32A1, PALMD, CLK4, TLCD1, GPRC5C, RBX1, NPR2, ATP2A3, SLC44A4, PDLIM4, NECTIN2, CUL4A, ATP5MG, FEZ1, ING1, PHLDB1, DLST, SATB2, PRKAR2B, NPC1, NAT8, FSHR,
CACNA2D1, STK11, HSD17B12, FZD7, MAP4K4, IFI27, CORO1A, SCARB2, PTMS, UQCRC1, CLDN5, CDK7, HTRA2, DAB2, UBD, SPC25, CHST8, DYNC1I1, HAND2, MAD2L2, MIR150, NEGR1, SHOX2, PHC1, ONECUT2,
HOXD10, NTNG2, GPR176, NELFA, MYO9A, RBPMS2, CDK10, CPSF1, ADCYAP1R1, GJA3, RBM34, PEX7, KCNG1, GSC, RBM43, CARM1, MELTF, POMGNT1, CDCA7, CRISPLD2, PFKM, TIMELESS, CACNA1G, IFNGR2, DUSP2,
CDCA3, ANPEP, IDH2, FOXN3, EOMES, SRSF11, THNSL2, STK10, NDUFA13, PPP2R1B, RPIA, TNRC6A, CLN8, BSPRY, NMU, DNAJC2, IRF2, KDM4B, AP1G1, RPL21, N4BP2L2, ALDH8A1, TENM3, SLC44A1, ARRDC4,
STK4, FLI1, EML4, TLE1, CISH, ACSL4, CD40, SORBS1, DKC1, ANKRD37, HIGD1A, DBN1, KIF22, COL4A2, GINS1, CYP27A1, GCK, SLC17A6, CRKL, CHST15, SYNPO, ITM2B, NUP210, PCP4, ARHGAP22,
SCLY, MFN2, AGPAT2, PAIP1, PAPSS1, TCF7, GRM2, ST8SIA4, STK38, PGAP2, PLXDC2, EHD4, BNIP2, EIF2B4, MT-CYB, SEPTIN11, PARVA, SDHA, C1QB, SLC36A1, WNT3, JPT2, HLA-A, KLHL12, CYTH1,
PCDH19, CHMP1A, ERCC8, ATAD1, HOOK1, RREB1, ACTR1A, CBFA2T3, MED30, FER, PITX1, GRPR, SENP3, ATN1, NPY5R, LUC7L3, PNMA2, MICAL1, TSSC4, GSE1, CCNT1, OBP2A, BRMS1, ZMYM6, PDS5B,
NTM, EIF1B, SYAP1, GCOM1, POLDIP3, TSLIG1, ELOVL4, EMP3, MRAS, SCT, H19, FZD2, PSMB10, CYP4B1, SLC2A5, GSTA5, ETHE1, MACROD1, USP9X, DOCK8, EPHA4, PSMD6, LRPAP1, CALML4, PMS2,
GALNT3, SMTN, TLN2, PALS2, CRYAA, BMP5, COL15A1, FCGRT, SFXN4, NDST1, UQCRFS1, TRIO, THPO, ZMYND8, FOXC1, CLDN11, PIM3, HAT1, KYAT1, RAMP2, GRPEL1, ATP1B3, H2AC6, RAD23B, CHORDC1,
VDAC2, PLN, UGT1A10, ADAM11, MT-ND2, RGS13, TRIM26, SETD6, SIRT5, SAP30L, ATP6AP1, HCN2, CNOT7, AIMP2, KAT6A, DIP2C, STUB1, PI4KB, MPHOSPH9, NCOA1, IGSF11, UBASH3B, RRP12, USP53, NOP16,
HSPA12A, STAT5A, LBP, HMBS, H3-4, PTN, OPA1, INPP1, LRP4, CTCF, GLRX3, AMIGO2, CPM, PIK3C2A, LRIG1, NDUFB2, HMGN1, GPI, AIFM2, SELPLG, NFE2L3, AGL, FARP1, ASIC2, SH3BP5,
AGER, DMD, AOX1, ACOT1, ADORA3, PSMD1, PRKACA, EGLN1, AXIN2, ANG, PTGER1, ENPP1, CRYZ, EIF4A1, RRP1, RBM26, KCTD11, IQCB1, TMEM9B, CYS1, HSD17B14, TTYH1, CCNYL1, MED18, SRFBP1,
SLC38A2, CHAT, SNAI1, BMP7, CDC42EP3, TUBA1C, PMM1, PSMA3, BAG2, HLA-C, ITPKA, PTPN2, PMS1, ITIH2, ZFAND5, MSI2, G2E3, SFTPD, PDLIM5, MCCC2, FUCA1, CARD10, MPST, MAL2, NDUFS4,
LRBA, TAF9B, SF3B1, FAM13A, RLF, OGFR, BHLHA15, SYT7, POU4F2, SLC25A32, FAHD1, BCOR, RPS25, KIF3B, CBX2, EVA1A, TMCC3, RASEF, SLC49A4, DBNDD2, HOXB9, TENM4, HES2, REM2, TMEM63A,
FBXO2, MYEF2, NUDT9, LMO1, NXPH3, CADPS, SRPX2, RAB11FIP1, TMEM38B, SEMA3E, RCAN3, TMSB4X, NPHS1, ACOX2, MYLIP, TDO2, SIK1, EIF2AK2, CYB5B, SPRY2, RGN, CD86, RRM1, HMMR, ITGB6,
RACK1, KIF15, KIF20B, E2F2, IFIT2, SCN1A, GDPD3, PPIC, EXT1, PRPH, WDR1, CTBP2, ATIC, HS3ST1, GALNT1, SPAG9, PRPS1, MYO1E, RASSF4, CAP2, PPP1R2, TRA2A, NDUFA3, H2BC5, H2BC4,
SLC20A2, RPL13A, PAX3, HES5, CCN4, RIT1, TUFM, COX8A, DPYD, GPAM, CXCL3, SYT2, PGPEP1, COX7A2L, STIM1, TBX2, ZFPM2, NRARP, GTF2F1, RIOX2, KANK4, RAD1, RTN4RL1, RALB, NSG1,
OSBPL10, POLE4, ANKH, FAM110C, SPP2, RPL34, NDUFA9, LILRB3, VEZF1, MARCHF2, MYBPC3, RUNDC3B, SCG3, CFL2, SLC22A17, E2F4, DEPTOR, PPIL4, ECI2, MOB3B, STK24, MLX, ST6GALNAC5, OGT, DRD4,
PDE4DIP, PLA2G5, LAMB2, APEH, NCOA7, MRPL12, NMT2, RGS10, BDH2, KRT13, EIF3C, BTF3, ANK2, TP53INP1, TAX1BP3, PMVK, ADRM1, SIRT3, PSD3, TNNI2, RPS15A, UCK2, RALGDS, GABRB2, NACC1,
SPINK4, SPAG16, DOHH, VOPP1, EMC6, DNTTIP1, ZIC5, YWHAG, TRAF2, CA3, RBM3, PLAC8, SLC4A7, MKNK1, ANTXR1, SNCG, NUP153, S100A13, AVPI1, ABHD5, RAB8B, STARD4, TRAF3, CAMP, MAPRE1,
GOLGA4, AKAP1, HEBP2, ST3GAL6, ATG7, HOXA10, EPB41L3, WNT1, FAM149A, PDXK, NOTCH4, MARK1, CD27, CTSA, CHKB, HCFC1R1, TMEFF1, SLC6A15, EMX2, UHRF1, ECE2, ARHGAP45, ASH1L, AMFR, NRBP2,
GTF2A1, NRG4, EYA1, EYA2, CENPF, HACD3, DCLRE1C, GABARAP, GMPPA, MYO1B, CHDH, SMURF1, SHCBP1, ACKR5, PIGP, PECAM1, SLC16A6, RNPS1, ASF1B, DOP1B, SOX6, LORICRIN, FIGN, ZIC3, CGNL1,
CELA2A, THOC2, PPM1K, SYT11, SHROOM3, SLC2A6, HUS1, FKBP8, BGLAP, PTGER4, TOP1, NR5A1, CDCA2, HSD17B3, GNB1, AOC1, IRAK1, PIK3CD, MEIOB, TDG, CARHSP1, SLC6A12, FOXP2, SDHB, TARDBP,
FXYD3, FLOT1, CENPU, ATP1A3, LATS2, ARF4, RBMS1, ARAF, CYP39A1, THBS4, RAB3D, CRISPLD1, ZCCHC18, CPVL, CHID1, HOXD8, FCSK, TARBP2, SLITRK5, TNFRSF10C, TRPM3, MARVELD2, CAND2, DRAM2, CELF4,
EGFLAM, CLIP3, DGUOK, AP3B1, SOCS7, METTL8, DDX31, FASTKD3, PSMB8, ADCY1, TPD52L2, MOBP, TMEM33, LRP6, RASGRP2, ERCC4, HDAC7, DYNC1LI2, NANS, LAD1, CHAC2, LRATD2, ARMCX2, LACTB, CEP170,
MSRB3, LHX6, HIRIP3, CD63, UBE2S, NDUFA6, RBM4, FBXO5, LRPPRC, DENND5A, AP3D1, LRRC8D, BNIP1, DNM1, PTGFRN, SPAG4, ARHGAP10, PHTF1, TMEM47, RPL26, COMMD3, ANO3, BCAM, CD68, CPEB2,
FKBP1B, ABLIM1, STRA6, AADAT, HOPX, SMAD6, F13A1, ARID5B, PPRC1, SARDH, LBH, OAS1, MBD1, HJURP, PROX1, PHIP, PSMB1, PC, GRM5, DHRS4, PLAGL1, HTR3A, COBLL1, PPP3CB, SORBS3,
KCNA5, KCNA2, DEXI, DMRT1, SSB, OBSL1, PDZRN3, BAP1, PVR, RBCK1, PRKD1, STK38L, TCEA2, ARIH2, GNG4, GNG5, HSF2, TAF1, SLC24A3, FUT4, NAE1, ABCD3, CCNH, EPHB3, EFNB2,
NRXN2, SAXO6, UBE2T, ANKRD17, VAMP5, ORAI1, EIF5B, KMT2E, CYP2U1, PZP, GAA, SNX9, ATE1, AIG1, SLC16A12, SPINK1, PLIN5, MOV10, MTDH, CCDC88A, MLH1, CMTM7, POLR2F, OAF, TOPBP1,
CLSTN1, RGS20, ABCB10, SPC24, PRPF38B, KCND2, CCNL2, FMO5, PSPH, COL4A1, ALOX15, ATR, CALCOCO2, TEAD3, DPM1, ANKRD6, FBXO33, CLPS, FUT9, ZBED5, TOMM40L, ARL6IP4, CCDC136, PFDN2, DENND5B,
FREM2, ZNF503, CDK5RAP1, AHCYL2, ACAP3, BOC, CHCHD7, HABP4, CES1, SH3KBP1, NCOA4, RPA1, GLB1, UBE2D3, ECM1, CLCA1, PFKFB4, C1R, CX3CR1, RABGAP1L, ENPP3, GAS5, CLGN, L1CAM, SAA2,
PPP2R2A, F11R, CFH, PTPN11, GAMT, IL23A, PLK3, IL3, ITGAE, NACC2, SIPA1L2, MPC2, H1-3, KDSR, HCLS1, WDR6, FASTK, OAZ1, VIL1, SPTBN2, HLA-E, JPH1, SLC25A22, CD3E, STEAP3,
SPR, CPSF6, MAD1L1, ECHDC3, PCBD1, DIXDC1, BABAM2, NETO2, SOX5, RAB15, NPHP1, ING3, TOX, DOK4, KIF5C, BCL11B, RAG1, C3AR1, HP, NID2, ACY1, ANP32E, CSF2RB, SCGB1A1, SLC19A2,
SNX10, EIF2S2, TOMM20, SLC22A9, PLP2, AZGP1, RSRP1, IQGAP1, MMP12, GNRH1, AXL, ID4, TRIP13, SIT1, NXNL2, SDK2, MYD88, DLGAP5, BCL3, ABCB9, PCDH18, BUB3, SSR2, METRN, NMT1,
ARHGAP24, PDCL3, ARPC4, MTRR, NCKAP1, TFCP2L1, BMP6, WWC1, GMNN, MTA1, COXFA4, SNAP29, HEXIM1, POLD3, HIP1R, MXRA8, AKTIP, PPP4R3B, NAA38, UIMC1, PHLDB2, ADI1, VGF, XRCC6, INMT,
HNRNPA3, SLC6A13, ADAM8, RORC, MMUT, NABP1, PLPP1, PSMC1, SERTAD1, IDO1, SEMA3C, GBP1, CHST7, SYT9, NLGN3, FOXP4, SERPINA9, ENTPD3, TBC1D17, TMEM51, DLG3, NHS, GALNT12, IGDCC3, HOMEZ,
RPE, PSTPIP2, XPO6, TMEM184B, DDX54, LUZP1, DPYSL5, DDX28, LSM2, PLEKHG1, CDX4, RABEP2, STMN4, MAFG, TPM4, PTGES, PLA2G6, HFE, LRP8, GART, ATP5PO, PLAAT3, PNOC, KCNE1, PERP,
STK17B, PRKCH, RANBP1, MTARC2, SULT1D1P, RTN1, GFM1, BCO1, MECOM, SCAF11, PITPNA, CDC42SE1, MXD4, CCNO, TTF2, APLP1, NSFL1C, EZH1, SP4, XPA, NRXN3, LPGAT1, EIF1AX, FBLIM1, HIPK1,
SLC35B1, GTPBP4, TOR1B, SLC16A4, PJA2, TPST1, SBNO1, BACE2, SARAF, ARAP2, PPP2R5A, TMEM98, CYB561, PGRMC2, SCP2, JADE1, RBL1, PSMB6, RASA1, HNRNPU, FUT8, SFXN1, DICER1, UQCRC2, CAPRIN1,
SYCP1, ALG3, GRIN3B, ALPG, DSC3, GPKOW, SECISBP2L, ARHGAP28, INSC, OMA1, TSN, GALNT16, SLIT1, GTPBP6, FOXB1, MGARP, TLX2, DRAP1, ATP5MK, ADAMTS15, ENOPH1, TIMM17B, THUMPD1, CLDN8, RAB11FIP2,
RXYLT1, SLC35A3, SYT17, MRPS33, TMPRSS4, VPS13A, PDSS1, ALG2, ANAPC5, TLE5, BCL2L13, FCHSD2, SOSTDC1, NUDC, ARL3, NECTIN1, MAP6, ADSS1, INPP4B, WDR46, PRKCSH, GP1BB, GNG7, SMYD3, HSPB3,
KANK1, SNX16, ZFR, UPP2, CDR2, CEP57, LARP6, IGF2BP3, LFNG, H2BC12, CCT8, AFAP1, SEC23B, MADD, ZCCHC7, NKX2-1, PEX2, RPS13, RRAGC, SLC25A15, MYH14, COPE, SIVA1, ABR, RPN1,
SLC48A1, RAD17, PIP5K1B, FZR1, CHRNA3, AGTR2, ACSS2, PLD2, GNA13, AGO2, DHRS2, NRXN1, RPS3A, ZEB2, SLC46A1, RDX, CYP2F1, BHLHE41, UGT2B7, HTR1A, FBXO43, RANBP3L, CXCR6, DRG2, HOTAIR,
SMAP2, RAB36, PSTK, SHD, KREMEN1, ECT2, NOTCH2, YWHAH, GSK3A, TPP1, GPT2, PER3, CCL8, SLCO4A1, ATP2B4, RPL23, FBL, HAGH, ADCY2, GDI1, SLC25A36, SSRP1, SLC38A3, CHSY1, SEC14L2,
MFHAS1, MANEA, HDLBP, BLVRA, UQCR11, NIPSNAP1, DIDO1, NPDC1, SP5, PLSCR4, CD2BP2, CA4, RGL1, EFNA3, AGTPBP1, TNFSF14, SEPTIN4, TRPS1, P2RY6, PTP4A3, TLR9, CCNT2, KCND3, FMOD, STX1A,
SUOX, ALDH1A2, EZH2, HADHA, ACSBG1, FXYD7, ECEL1, AMN1, PMPCA, C2CD5, GATA5, HS2ST1, CHST6, KRR1, NPY2R, RNF170, AFF3, DOCK1, EXT2, ZNF148, THNSL1, TMEM134, TMEM64, JAKMIP1, LRRC41,
NDFIP2, TRDMT1, CENPV, DHX33, GTPBP3, SGTA, GLRA3, KAT5, PTGR3, KATNB1, NIPSNAP3A, VPS4A, MPPED2, TEX9, CSTF2T, ANAPC11, TBC1D7, CAPN5, HSD17B6, OTC, SLC5A3, IRAK2, PABPC1, NEDD4, F7,
HSD3B2, KDM1A, SCHIP1, TNNT1, SNRPD1, PSMD14, CTRB1, HOXA5, KDM2B, HCRT, TRIM22, PIK3R2, NFE2, NUMA1, INTS6, BORA, ETV6, B3GNT2, GNAZ, RECQL, CRY2, PNISR, MATK, ROBO1, FA2H,
SMOC1, MED13L, FLG, MORF4L2, CDS1, GLI3, SH2B3, HTRA3, AHCYL1, SLC9A1, CCR2, GCG, OPTN, ACTN1, PDHA1, SERINC3, CAV2, AGR2, IL10RA, SLC39A10, ENPEP, NR1H2, SLC22A12, LIPA, PPP2R1A,
CCNL1, HEY1, PLA2G7, IL2RA, CD40LG, IFT81, TRIM2, DLX1, STRAP, CHRNA5, NIT2, AFAP1L2, ARL2BP, GRTP1, KLHL27, FBXL3, ABHD17A, IL1RAP, GTF3A, INCENP, TESK1, MYOZ2, GPRASP1, MAST4, DHX30,
ADH6, GPR107, CYTL1, PARP16, SFMBT2, SAV1, NAA10, ANKRD12, PGAP1, CACNA1C, KCNJ8, LUC7L2, ANKRD29, MRPL41, ARHGEF4, NETO1, MED20, TANC2, TRHDE, CCDC93, ELOC, ARHGAP19, TRIP11, DPP6, NDUFB11,
CLDN10, GPX5, TMOD4, GJC1, MTCH2, RAB27A, IFI35, YBX1, CNBP, DRD3, PLCG2, PTPRZ1, CSPG4, PDGFRL, FGF13, EPN2, ABCD2, PDE10A, MMP15, CREB5, MYO1D, CDK16, RAB23, RNF43, STK17A,
STAU2, SIX1, SNRPB, RPS14, SERTAD2, TNFRSF14, GRHPR, SASH1, TOX3, PCCB, AIMP1, FAIM, WT1, E2F8, WFDC3, STARD3NL, ZCCHC17, TLL2, LAGE3, RCSD1, RNF217, TP53I3, ESD, RYR1, GDA,
SLC25A10, PPM1D, PDE4D, KIF23, ATP5F1C, WNT2, INSL3, RAPGEF2, NMI, ZFHX3, PLCD1, TRAIP, CHRNA1, WNT7A, ZFPM1, UBFD1, TIMP4, UQCRB, RCN2, CCDC80, IDH3B, CORO2A, JDP2, TRA2B, ROBO2,
PDIA5, RBBP7, CLIP4, GPM6B, RETN, LRP2, CDH13, PRKACB, DIO3, SFTPC, FANCD2, CNN1, PTAFR, VTN, GBE1, RPL13, BLM, KIAA0485, ZNF280B, PTPMT1, CHMP4B, CASQ2, PDXP, CHCHD2, COL9A2,
SLC75A1, MRPS16, IL20RB, HOOK3, RIMS2, ESYT2, UBL5, SWAP70, AMMECR1L, TM2D1, LRRC47, COIL, TBPL1, CMTM8, VAPA, FITM2, PAFAH1B2, PRXL2A, IGDCC4, SMG1, AMDHD2, TMSB15A, P3H2, XPO5, SOST,
EMC9, DERL1, DERL3, CTPS1, AFMID, PMF1, NPRL3, NOL6, CACNA1I, PAX2, CPT1C, BICC1, DEGS2, PKP1, LNX1, ZBTB2, SOX8, SIX5, SLC22A15, DIPK1A, HYI, TNFRSF18, FAM171A1, LZTS1, SYT13,
STAC2, TMEM40, NSMCE4A, MGAT4B, VGLL3, PTPN12, LPCAT3, PDK2, SPDL1, SSX2IP, GTF2H1, VAV2, RAB5A, KLF7, UBE3A, KCNK2, ABHD3, PPFIBP1, EIF4EBP2, KHK, SEC24D, SMURF2, MAGED2, IVL, SHISA2,
SLC39A4, GABRA2, PGAM2, EPS8L2, DMGDH, GCAT, GRB7, SRPRA, KL, CYP4F2, PAPOLA, DUSP3, USP7, AQP9, NCOR1, CDCA5, PTPN6, SAA3P, CROT, SSTR2, AMBP, IVNS1ABP, MTCH1, PDSS2, EPB41L2,
GCGR, CD247, CRHBP, FXR2, AMH, FAM111A, IL3RA, SH2D4A, CERS4, MAN1A1, HDAC10, RAP1GAP, KCNC1, RASGEF1B, SEC22A, ATP5MF, NONO, BCAS1, PIK3R5, MAPK8IP1, CNST, OTX1, AP3S1, TWIST2, LARP4B,
TSHZ3, CYRIA, YIF1A, DLX4, TIMM9, HERPUD2, HECTD2, RSPO3, TUBB4B, TUBB4A, EHD1, NSMAF, CLTRN, ARHGEF5, RBM19, CPPED1, TBX21, E2F5, RRAGA, SART3, RASAL1, CASP14, CNTN1, TMEM42, ZC3HAV1,
TPRA1, ITGA8, LPCAT2, TSPYL4, RFLNB, TUBA8, RUFY2, SYTL5, KLHL21, SLFN5, EPHB2, RRP15, GFPT1, MICALL1, MOCS2, RBM14, GFUS, PACSIN3, MIR23B, SEC62, CDV3, SNAP91, NIPAL1, KCNQ1OT1, MCAT,
SYPL2, DNAJB12, CMTM4, KLHL22, FBXL8, PLPPR4, STARD3, HCP5, FLAD1, LIPC, CFI, AIF1, H3-3B, FMO2, LPCAT1, LNPEP, AARS1, RPL8, ACSM3, PUS1, SPINT2, ANK1, SYNGR1, GOSR2, MATR3,
PCYOX1, AKAP13, JAG2, CHRNE, PLEKHA6, MYOG, NNAT, RAB32, GIPC2, KIFC1, GLO1, CCL17, FHIT, CCN5, SLC5A1, ATG5, ACSS3, RASA2, ACTN3, TFAP4, KCTD14, TRIM6, NCOA5, B4GALNT1, OSBP2,
SEC14L4, ITSN2, RIMS3, DNAJC19, HSPA13, SCFD2, KIF21B, BRD7, SETMAR, LRATD1, TRIM23, EPDR1, PUM1, TMEM86A, KLHL29, MRPL24, LARP4, BRI3BP, TCIM, OLIG2, CACNA1B, EPC2, SCCPDH, SOX3, ELF2,
PLEKHG3, CAPN10, DESI2, APOLD1, UBE4B, PHF19, HPS1, ITGA4, NFATC1, P4HA1, PODXL, USP2, HSPA6, CLMN, RFC2, CTSE, OMD, KIF4A, PGM2L1, NPL, VEGFB, CENPN, CENPM, TUBG1, CHD2,
TJP3, AMD1, RBMX, LBR, PPP1R1A, CPNE8, NARS1, GNAI3, TRIM63, TSPAN7, ADRB3, KCNN4, GTSE1, MAP1S, RPRML, ZNF276, PRDM4, MIR107, MINK1, GNPTG, DACH2, PPIL6, GZMM, GNB1L, RAB33A,
NUP188, HS6ST3, DENND2A, SNAPC2, NUP43, LIN52, IFT52, CHRNB2, CA11, NUDT2, ZSWIM4, LPIN3, ITGA2B, MARCO, EPHA1, PPP1R14A, CALCRL, DEK, CYP2J2, PIAS1, NEUROD1, DHRS9, ASGR1, TSHZ1, RAB20,
RPL32, DYNC1H1, CD93, TINF2, CXCL16, MAPK7, HNRNPH2, ADH1C, TFE3, TOM1, CSN2, CPXM1, MARS2, LRRC17, RNF125, CERK, PKIG, SPIRE1, DDX60, STON2, NSL1, H3-3A, MYF5, LLGL2, USP32,
ZC3H8, GALNT11, KCTD1, KLHL23, EYA3, HACD4, ANKRD46, RBM38, TP53INP2, UGGT2, ABCA6, ABCA7, AP1M1, FAM3C, TXNDC9, TRIM36, USP25, ATP6V1H, RPL22L1, ELF5, STK40, PTOV1, GUCA1A, U2AF1, COX6B2,
VASH1, GABARAPL2, METTL3, TSPAN3, KCNQ4, SPCS3, BNC2, MCHR1, SLC7A10, PCSK9, CKAP2, P2RX7, LUM, PDZK1, PRIM1, TBXA2R, ALDH7A1, CSRP1, ITGB8, ARHGAP29, DYRK2, LYPLA1, YY1, HMGN2, ZWILCH,
GNAO1, TACC1, CTNNAL1, ANKRD10, HIBADH, OGN, SEMA5A, PAX8, TM4SF4, IKBKE, GNL3, GJA4, TARS1, RAB4A, ARF6, CUL3, POLR2A, BZW1, UGT2B28, THSD7B, CSHL1, ADAM15, NDEL1, KLHDC3, CHP1,
LSM4, SMIM14, PSMG1, TP53I11, BPNT2, LIN7C, KRT6A, B9D1, CAMTA1, MRPS18A, HARS1, HEG1, APBA3, PRUNE1, ERP27, CGGBP1, ATL1, TMX4, RBKS, CGN, MFNG, RAB28, HUNK, GALNT6, TPCN2,
BET1, UBE2M, IL17RD, OTULINL, GAK, CPNE3, BTK, PRMT5, ARHGEF1, MYL11, CETN2, CEMIP2, MNAT1, ANKRD28, YARS2, RBMS3, UNC119, SF3B4, CASZ1, SUMO3, TRPC1, PSRC1, STC1, APCS, MTR,
CADPS2, SHANK2, ACTN4, AP1S1, NECTIN3, HNRNPR, RPS20, SLC47A1, UBQLN1, TEF, MPEG1, ACP3, NDUFAB1, GABARAPL1, ARPC2, LPIN2, INHBE, CTSG, HNRNPL, DNAJC18, EPYC, NCAPG, MALAT1, ISLR2, KSR1,
ARHGAP30, TOP3B, SCAMP4, NKAIN4, HIGD2A, DROSHA, SPIRE2, UGT3A1, TMEM150C, SLC27A6, ZXDC, PCYT1B, GATAD2B, INPP5K, HOXB3, TTC4, SLC25A46, TNRC6C, RNF150, RC3H1, TBC1D9, TAF1A, CYB5D1, SLC61A1, WNT16,
SPRR2D, PLEKHA8, LINGO2, JAG1, N4BP2L1, SOS1, SLC12A4, UBE2L3, WDHD1, FOXP3, PSEN2, ETNK1, TPMT, MERTK, HLF, SLC12A3, ZYX, OGDH, CD69, SIDT2, ASXL2, CDH23, RICTOR, MAGOH, VARS2,
DNAJC15, OTUB2, DCAF7, GATAD2A, PSMD5, BRD4, SLTM, NDUFAF1, PLEKHH1, ATP6V0D1, AKAP8L, SSPN, MYRIP, TTC9, MMP23B, LGI1, SHISA5, SENP6, NT5C2, LRRC59, PID1, C4A, CTHRC1, BYSL, CLNS1A,
TLE2, SAT2, CNMD, TIMM10, ATP5PB, HIVEP3, GPR88, TRIM38, BATF3, CCL20, AEN, CD28, ANTXR2, ACADSB, SSR1, CMPK2, PYGB, RIGI, CYLD, SLC15A2, SQOR, TNFRSF11A, APOA2, HOXA9, UBA1,
AMN, CEBPZ, WDR3, DVL2, MANBA, MEIG1, PRMT7, CUL4B, SEPTIN7, DMP1, MRPL4, HLA-DRA, NDUFC2, SLC9A7, CABYR, TRIM32, SRD5A3, ABI2, PPA1, SREK1, ZFP91, LIN7B, RPS21, CBX6, SERINC5,
H2AJ, SPATS2L, GNG8, MYL12A, NAP1L5, CLCA2, CIB2, SIAE, IGF2BP2, FEM1B, ITPA, LARP7, EBNA1BP2, NR2C2, RIPOR2, DUSP11, ZBTB43, CHRND, MAPRE3, BCAP29, ARID4A, C2CD2, ABHD12, YPEL3, PROKR1,
LHX5, HOXA3, SLC4A3, TTC19, KCNF1, EVX1, S100Z, CRYBB1, CCDC3, SVIP, NFATC2IP, LPAR2, SEC16A, MARVELD3, DGKI, ATG16L2, TRUB2, STX5, FBXW9, TNIP2, OLFM4, ATPSCKMT, BAHD1, RASL10B, UBXN6,
PPME1, SHROOM1, FAXDC2, FAM241A, PDGFC, SERPINI1, ALKBH2, RPL5, CAVIN2, MAPK12, DHODH, PTBP1, NMRK1, GGH, ETV4, CSE1L, NAXE, TSPOAP1, NTRK3, NAGPA, GAS7, GATA1, TSPAN8, RRS1, COL11A1,
MIR21, IL24, SMAD4, ADCY5, NRCAM, VAV3, C8B, PRKD3, DKK3, CST6, TSKU, DMAC2L, ATP5F1D, EI24, MANF, DAXX, RPS6KA2, RPS15, CD48, PTCH2, ADCY8, ASXL1, EHMT1, DCC, PLCD3,
SLC17A8, TEAD1, PDAP1, NEDD8, TMEM50B, SLC6A14, IRAG2, ULK2, CLIC3, PEG10, PREPL, CHN1, PAG1, GOLT1B, HSPB2, ZKSCAN1, BAG5, USO1, PUS3, RBM8A, PDE8A, CD22, DGKZ, HSPBAP1, POLR1H,
CHD1L, GCSH, NME6, PDZD2, SSTR1, KBTBD11, SELENOS, DMPK, GNPDA1, TACR2, TLCD4, GINS3, PTS, HSBP1, TSPAN2, PES1, ZMYM3, MUSTN1, SLC2A8, KRT80, TNNC2, BLCAP, FGG, HTR2A, ZNF518A,
CNR2, LRRTM2, RNASE4, UVSSA, SHFL, ATAT1, FAM234B, UFC1, BBOX1, RGCC, ADAM9, GAB1, FBXO30, SVIL, GLRA1, RBM39, KLF15, SPARCL1, LIG1, UPK1B, UNC5A, CAPSL, UBA6, TSPYL1, RELT,
HSPBP1, ZCCHC14, TMEM139, NOSIP, KLHL41, NRK, ZNRF3, FEZF2, PDCD7, TMEM88, POLM, CLASP1, SGCE, FTSJ3, IKZF5, MRPL27, POLRMT, ADAT1, PFDN1, KATNA1, NXT2, MLST8, LRRC58, ZDHHC6, EPS8L3,
LRRC8E, RASL10A, SIX6, PIGH, CPNE7, TMIE, CLDN9, INO80C, NHLRC3, SLC35A4, COASY, ACTL6A, UTF1, APH1A, RALBP1, SCX, PSMD2, MGAT1, TMX1, GRIK1, CSTF2, EYA4, NDUFB3, UBE2A, SOX13,
TTC39C, PMPCB, RPS18, MIR200B, HAPLN1, RPL18, PGP, CPEB1, RAPGEF3, MND1, HS6ST2, MRPL13, PCBP4, NUS1, ITM2A, GAB2, APPL2, CDON, STARD13, SLC25A24, PRKX, CCDC86, EXOC6, ECHDC2, FAM110B,
SURF1, ALPK2, SFXN3, TMEM100, GLCE, TMTC1, PRICKLE2, ADAMTS2, ZC3H11A, GOLGA2, PAK6, PCMTD1, STRN3, DDX3Y, GPCPD1, STMN2, PHF14, CAMKK2, ARNT2, RIOK3, ITIH4, P2RY1, CLDN2, PLCB4, CCS
